TCF12 SK-N-SH hg19
Homo sapiens, Enrichr library ENCODE TF ChIP-seq 2015

Set type: target genes near binding peaks of a transcription factor in ChIP experiments
Resource: http://genome.ucsc.edu/ENCODE/downloads.html

Genes (857):
ABCA6, ABHD17B, ABHD2, ABHD8, ABLIM1, ACOT11, ACP3, ADAM9, ADAMTS12, ADAMTS14, ADAMTS6, ADAMTSL1, ADAMTSL2, ADGRG6, ADORA3, AGPAT4-IT1, AHNAK, AIG1, AIM2, AKT3, AMOTL2, ANGPTL4, ANKRD1, ANKRD2, ANTXR2,
ANXA1, ANXA2, AP3M2, APOL6, APOLD1, AQP5, ARHGAP23, ARHGDIB, ARHGEF40, ARHGEF7, ARID5B, ARL6IP5, ARSJ, ART4, ASAP1, ASB5, ASPH, ASPN, ATL2, ATXN1, B3GNT4, BCAR1, BCAT1, BCL10, BCL9,
BCL9L, BDKRB1, BFSP1, BHLHE40, BHLHE41, BHMT2, BIRC2, BIVM-ERCC5, BNC1, BNC2, BRD7P3, BTBD19, BTG2, C10orf67, C17orf58, C1orf21, C1orf220, C1QTNF6, C20orf141, C21orf91-OT1, C4orf46, C9orf85, CA12, CALD1, CAPN2,
CARMN, CASD1, CASP4, CAV1, CAV2, CAVIN2, CCDC121, CCDC159, CCDC197, CCDC63, CCDC80, CCL2, CCL26, CCN1, CCN2, CD63, CDC42EP4, CDC42EP5, CDC42SE1, CDH18, CDK6, CDKN1A, CDRT4, CEBPB, CEP85L,
CFAP95, CHD9, CHI3L2, CHIC2, CIITA, CKS1B, CLCF1, CLDN12, CLIP4, CLMP, CLRN1, CLRN1-AS1, CLU, CLVS1, CNBP, CNN2, COL10A1, COL19A1, COL1A1, COL1A2, COL3A1, COL5A1, COL7A1, COLEC12, COMT,
COPS6, COQ8B, CORT, COTL1, CPA4, CRYBG1, CRYGC, CSRNP1, CSRNP3, CSRP3, CTHRC1, CTSS, CTTNBP2NL, CXCL8, DAB2, DAB2IP, DACT1, DAND5, DAPK3, DAW1, DCN, DDAH1, DDR2, DDX60L, DENND1A,
DENND3, DENND5B, DGKB, DGKH, DHRS3, DIRC1, DIS3L, DKFZP434A062, DLC1, DLGAP1-AS1, DMGDH, DNAJB1, DNAJB2, DNAJB4, DNAJB8, DNAJC9, DNAJC9-AS1, DNM3OS, DPP4, DPT, DRAXIN, DSCR9, DST, DUSP2, DUSP5,
DUSP6, DYNLT1, DYNLT4, DYTN, EDN2, EFHB, EFNB3, EGOT, EIF2AK4, EIF4E, ELK3, EMILIN1, EMP1, EMP3, ENDOG, ERCC1, ERRFI1, ETFDH, EWSAT1, EXT1, FAM133A, FAM184A, FAM86DP, FAM86EP, FAM9C,
FAP, FARP1, FBLIM1, FBLN5, FER1L6-AS1, FGGY, FHL2, FIBIN, FIGN, FLJ41941, FLJ45983, FLNC, FLRT2, FMN1, FOSL2, FRMD5, FRMD6-AS1, FSCN1, FURIN, GABARAPL2, GABRR2, GADD45A, GATA3, GBP2, GBP4,
GDPD4, GFAP, GFRA3, GLG1, GLIPR1L2, GLS, GLT8D2, GMDS, GNRH1, GPCPD1, GPN1, GPNMB, GPR22, GPR39, GPR45, GPR87, GPSM1, GPX4, GRK5, H1-2, H2AC4, H2AC6, H2BC4, H3C11, H3C2,
H4C13, H4C3, H4C4, HAS2, HAS2-AS1, HCFC1R1, HHIPL2, HIF3A, HIVEP1, HNMT, HNRNPD, HRCT1, HRH1, HSD17B3, HSPB3, HSPB6, HTR1D, HTR4, HTR7, IBTK, ID1, ID2, ID3, IFIT1, IFIT3,
IFNGR2, IGF2BP3, IGFN1, IKBKG, IL11RA, IL23R, IL31RA, IL7R, IRF2BPL, IRF6, ITGA2, ITGA3, ITGAV, ITGB2, ITGBL1, ITPKC, IVL, JADE1, JAG1, JKAMP, JMJD1C, JUN, KCNJ5-AS1, KCNK2, KIAA2013,
KLF6, KLHL4, KRT19, KRT33B, KRT7, KRT80, KRTAP2-4, KRTAP21-3, L3HYPDH, LAMB1, LAMB3, LAPTM5, LARP6, LASP1, LCMT1, LGALS1, LINC-PINT, LINC00028, LINC00114, LINC00161, LINC00184, LINC00189, LINC00265, LINC00327, LINC00525,
LINC00548, LINC00589, LINC01011, LINC01546, LINC01553, LINC01555, LINC01963, LINC02817, LINC02872, LINC02902, LINC02909, LINC02915, LINC03042, LINGO3, LMNA, LMO7, LNPEP, LOC100126784, LOC100128126, LOC100129845, LOC100130480, LOC100130880, LOC100131060, LOC100131234, LOC100131496,
LOC100188947, LOC100233209, LOC100287314, LOC100287879, LOC100289650, LOC100505702, LOC100505768, LOC100505782, LOC100505795, LOC100506178, LOC100506190, LOC100506233, LOC100506795, LOC100506810, LOC100506835, LOC100506895, LOC100507066, LOC100507096, LOC100507156, LOC100507254, LOC100507346, LOC100507410, LOC100507584, LOC145474, LOC152225,
LOC152742, LOC154092, LOC158376, LOC283104, LOC283553, LOC284080, LOC284576, LOC284648, LOC286238, LOC339535, LOC339894, LOC340037, LOC340073, LOC375190, LOC400236, LOC400548, LOC400950, LOC401397, LOC440028, LOC494558, LOC641367, LOC643723, LOC643770, LOC646324, LOC646999,
LOC648809, LOC728175, LOC729177, LOC729668, LOC730091, LOC730227, LOC730668, LOC730755, LOC732275, LOXL1, LOXL4, LPIN1, LRP4, LRRC15, LRRC2, LRRC28, LRRC3C, LRRFIP2, LRRN3, LSMEM1, LTBP3, LUM, LVRN, LY6K, LY6S-AS1,
LYPD1, LYPLAL1, LZTS2, MACF1, MACROD2-AS1, MAD2L2, MALAT1, MALT1, MAP2K3, MAP3K14, MAPK14, MAPRE2, MARCHF4, MAST2, MBNL1, MBNL1-AS1, MCC, MCM3, MDK, ME3, MED26, MELTF, MESTIT1, METTL21C, MFAP2,
MFAP4, MGP, MIAT, MICAL2, MIR1207, MIR1245A, MIR1245B, MIR125B1, MIR128-1, MIR1284, MIR1288, MIR1293, MIR155, MIR181A1, MIR181A2HG, MIR181B1, MIR181B2, MIR199A1, MIR199A2, MIR21, MIR2116, MIR218-2, MIR22, MIR22HG, MIR23A,
MIR23AHG, MIR23C, MIR24-2, MIR27A, MIR30A, MIR3117, MIR3148, MIR3165, MIR3170, MIR3193, MIR3200, MIR3654, MIR3660, MIR3668, MIR3926-1, MIR3926-2, MIR3936, MIR3973, MIR4280, MIR4282, MIR4289, MIR4308, MIR4322, MIR4439, MIR4462,
MIR4469, MIR4470, MIR4472-2, MIR4492, MIR4505, MIR4529, MIR4639, MIR4708, MIR4711, MIR4774, MIR4785, MIR4803, MIR548AD, MIR548J, MIR554, MIR563, MIR578, MIR583, MIR605, MIR610, MIR620, MIR623, MIR942, MLH3, MLLT11,
MMP2, MON2, MPP4, MPV17, MRC2, MREG, MRGPRF, MROCKI, MRPL34, MSANTD3, MSANTD4, MT2A, MXRA8, MYH9, MYO1B, MYO3B, NAB1, NAP1L3, NCAM1, NCRUPAR, NEAT1, NECTIN3, NECTIN3-AS1, NEK6, NEK7,
NES, NEURL1, NFATC4, NIBAN2, NID2, NIPAL3, NIPSNAP2, NLRX1, NNMT, NOCT, NOP53, NPAS2, NR2F1, NR2F1-AS1, NRG2, NUDT7, NUMBL, NUP153, NYX, OASL, OGDH, OGG1, OLFML2A, OLFML3, OMD,
OR2F2, ORMDL3, OST4, P2RX6P, PAM, PAPPA, PCDH18, PCED1B, PCOLCE, PCOLCE2, PDCD1LG2, PDE3A, PDE7B, PDGFRA, PDGFRB, PDLIM4, PFN4, PHACTR2, PHF10, PHLDB1, PICALM, PIEZO1, PITPNC1, PKD1L1-AS1, PKM,
PLAC8, PLAU, PLCD4, PLCXD2, PLCXD3, PLD1, PLEKHA2, PLEKHG4, PLPP3, PLXNB2, PNPLA3, POGLUT3, POLM, POLR2L, POPDC2, PPP1CA, PPP1CC, PRDM1, PRDM10, PRDM10-DT, PRDM11, PRECSIT, PROSER3, PRR34, PRR7,
PRRT4, PRRX1, PRSS23, PTK2, PTPN13, PTPN14, PTPRG, PTPRH, PTPRVP, PXDN, PXK, RAB19, RAB30, RALA, RANGAP1, RARA, RASGRP3, RBMS3, RBPJ, RD3, RDH5, REXO2, RFLNA, RGMB, RHOJ,
RIC1, RIN3, RIPK4, RNASE7, RNF114, RNF122, RNF145, RNF150, RNU11, RNU4ATAC, ROBO4, RPA3, RPL17, RPL17-C18orf32, RPS26P11, RRAD, RTL9, RTN4, RTP3, RUNX1, RUNX1T1, RUNX2, S100A10, S100A11, S100A2,
S100A6, S1PR2, SALL4, SAMD4A, SCARNA20, SCN8A, SCOC, SEC22B, SEMA3C, SERPINA3, SERPINA6, SERPINE1, SERPINF1, SERTAD4, SERTAD4-AS1, SFTPB, SGCD, SGK3, SGSH, SH2D4B, SH2D5, SH2D7, SH3BP5L, SH3D19, SH3RF1,
SHC1, SHD, SHISAL1, SHTN1, SIRT4, SLC12A8, SLC22A8, SLC25A45, SLC26A11, SLC26A8, SLC2A2, SLC37A3, SLC39A10, SLC44A1, SLC45A4, SLC6A2, SLC7A11, SLEAR, SLFN12, SLFN5, SMAD7, SMYD1, SNAR-E, SNORD103A, SNORD103C,
SNORD11, SNORD1A, SNORD1B, SNORD96B, SP110, SPARC, SPATA12, SPATC1, SPIN4, SPP2, SPRED2, SPRY2, SPSB1, SPTY2D1, SRI, SRPX2, SSBP3, SSUH2, ST3GAL2, ST3GAL5, ST3GAL6, ST6GALNAC3, STAMBPL1, STON1, STON1-GTF2A1L,
STPG1, STRA6, STRN3, STX1A, SULT2B1, SUN1, SVEP1, SVOPL, SYNC, SYNPO, SYTL3, TANC1, TANK, TBL1X, TCEANC, TENM2, TENT5B, TGFBI, TGFBR2, THOC6, TINAGL1, TIPE3, TLE3, TLR6, TM4SF4,
TMEM100, TMEM105, TMEM119, TMEM158, TMEM184A, TMEM205, TMEM233, TMEM239, TMEM244, TMEM51, TMEM51-AS1, TMIGD1, TMPRSS11D, TMT1A, TMX4, TNC, TNFAIP6, TNFRSF12A, TNFRSF19, TNFSF18, TNRC18, TPBG, TPM1, TRAF1, TRIB1,
TRIB2, TRIM25, TRIM55, TRIM59, TSEN15, TSKU, TSLP, TSPAN18, TSPAN4, TTK, TTLL7, TWF2, TXNRD1, TXNRD2, UBA3, UBALD2, UBC, UBQLN2, UBTF, UGT2B4, UPP1, UPP2, USP32, VASN, VCAM1,
VCL, VEGFC, VEGFD, VIM, VIP, VIT, VOPP1, WDR74, WDR81, WWTR1, XG, XGY2, XPNPEP2, XYLT1, ZBED2, ZBTB18, ZBTB25, ZBTB47, ZEB2, ZEB2-AS1, ZFP36L1, ZMYND11, ZMYND8, ZNF106, ZNF248,
ZNF367, ZNF474, ZNF491, ZNF516, ZNF608, ZNF697, ZNF792
